Term: neuronal ceroid lipofuscinosis 7
Species: Homo sapiens
Database: DISEASES (Jensen lab), knowledge channel; confidence from 1 to 5
Description: A neuronal ceroid lipofuscinosis that is characterized by late-infantile onset of symptoms (seizures or motor impairment followed by mental regression, myoclonus, speech impairment, loss of vision, and personality disorders) and has material basis in homozygous or compound heterozygous mutation in the MFSD8 gene on chromosome 4q28.
Identifier: DOID:0110722
Synonyms: CLN7
Parent terms: is a autosomal recessive disease; is a neuronal ceroid lipofuscinosis

Genes annotated directly (1):
- MFSD8 (major facilitator superfamily domain containing 8): confidence 5, MedlinePlus
